# MP:0000364 abnormal vascular regression

Organism: Mus musculus
Source: Enrichr library MGI Mammalian Phenotype 2017
Set type: genes associated with a phenotype

Genes (19):
Mib1, Hpgd, Lef1, Arhgef15, Map3k7, Ptger4, Tbx4, Flna, Nrarp, Dll4, Ripply3, Ptprb, Ate1, Numb, Angpt2, Hif1a, Vegfa, Arid3b, Myh11
